response to nerve growth factor
Homo sapiens, miEAA, miRPathDB GO Biological process mature

microRNAs (21):
- hsa-let-7c-5p
- hsa-miR-106a-5p
- hsa-miR-10b-5p
- hsa-miR-125a-5p
- hsa-miR-126-3p
- hsa-miR-155-5p
- hsa-miR-17-5p
- hsa-miR-181b-5p
- hsa-miR-18a-5p
- hsa-miR-193b-3p
- hsa-miR-19a-3p
- hsa-miR-200b-3p
- hsa-miR-200c-3p
- hsa-miR-203a-3p
- hsa-miR-205-5p
- hsa-miR-206
- hsa-miR-222-3p
- hsa-miR-34a-5p
- hsa-miR-423-3p
- hsa-miR-429
- hsa-miR-495-3p
